Set: TG(18:2(9Z,12Z)/20:5(5Z,8Z,11Z,14Z,17Z)/18:3(9Z,12Z,15Z))
Species: Homo sapiens
Database: Harmonizome dataset HMDB Metabolites of Enzymes
Link: http://www.hmdb.ca/metabolites/HMDB52794
Set type: metabolite
Association: protein-metabolite associations by manual literature curation
Measurement: association by literature curation

Genes (34):
LIPC, P4HB, CPT1A, PNLIP, APOA1, PNPLA4, MOGAT3, CD36, LIPE, CETP, LPL, MTTP, APOE, DGAT1, LIPG, MGLL, APOA5, PNLIPRP1, CEL, APOA4, DGAT2, PLB1, MOGAT2, PNLIPRP2, LIPF,
CPT2, LIPA, MOGAT1, APOB, CES1, PNPLA3, CPT1B, APOC3, SLC27A1
